Organism: Homo sapiens
Source: Human Phenotype Ontology gene annotations

Genes with this phenotype in their diseases (2):
- PDE11A (phosphodiesterase 11A): Carney complex (ORPHA:1359, frequent)
- PRKAR1A (protein kinase cAMP-dependent type I regulatory subunit alpha): Carney complex (ORPHA:1359, frequent)

Further genes annotated to more specific terms (105):
- SEMA4A (semaphorin 4A)
- PIK3CA (phosphatidylinositol-4,5-bisphosphate 3-kinase catalytic subunit alpha)
- SMAD4 (SMAD family member 4)
- DICER1 (dicer 1, ribonuclease III)
- MAP3K1 (mitogen-activated protein kinase kinase kinase 1)
- KCNQ1 (potassium voltage-gated channel subfamily Q member 1)
- NR0B1 (nuclear receptor subfamily 0 group B member 1)
- VAMP7 (vesicle associated membrane protein 7)
- EP300 (EP300 lysine acetyltransferase)
- EWSR1 (EWS RNA binding protein 1)
- WT1 (WT1 transcription factor)
- KEAP1 (kelch like ECH associated protein 1)
- CYP11B1 (cytochrome P450 family 11 subfamily B member 1)
- BRCA1 (BRCA1 DNA repair associated)
- CDKN1C (cyclin dependent kinase inhibitor 1C)
- NPAT (nuclear protein, coactivator of histone transcription)
- ERBB2 (erb-b2 receptor tyrosine kinase 2)
- HNF1B (HNF1 homeobox B)
- CDC73 (cell division cycle 73)
- BRIP1 (BRCA1 interacting DNA helicase 1)
- RAD51D (RAD51 paralog D)
- KRAS (KRas proto-oncogene, GTPase)
- SPRED1 (sprouty related EVH1 domain containing 1)
- WNT10A (Wnt family member 10A)
- CREBBP (CREB binding lysine acetyltransferase)
- DHH (desert hedgehog signaling molecule)
- PTCH2 (patched 2)
- KIT (KIT proto-oncogene, receptor tyrosine kinase)
- PTCH1 (patched 1)
- PTEN (phosphatase and tensin homolog)
- GATA4 (GATA binding protein 4)
- SETBP1 (SET binding protein 1)
- MLH1 (mutL homolog 1)
- MUTYH (mutY DNA glycosylase)
- CHEK2 (checkpoint kinase 2)
- OPCML (opioid binding protein/cell adhesion molecule like)
- MDM2 (MDM2 proto-oncogene)
- TGFBR2 (transforming growth factor beta receptor 2)
- APC2 (APC regulator of Wnt signaling pathway 2)
- SRY (sex determining region Y)
- BMPR1A (bone morphogenetic protein receptor type 1A)
- STS (steroid sulfatase)
- AKT1 (AKT serine/threonine kinase 1)
- CCND1 (cyclin D1)
- PALLD (palladin, cytoskeletal associated protein)
- SOX9 (SRY-box transcription factor 9)
- NBN (nibrin)
- BARD1 (BRCA1 associated RING domain 1)
- CDKN1B (cyclin dependent kinase inhibitor 1B)
- BCL10 (BCL10 immune signaling adaptor)
- LMNA (lamin A/C)
- RAD51 (RAD51 recombinase)
- PMS2 (PMS1 homolog 2, mismatch repair system component)
- PRKN (parkin RBR E3 ubiquitin protein ligase)
- POLD1 (DNA polymerase delta 1, catalytic subunit)
- CTNNB1 (catenin beta 1)
- TXNRD2 (thioredoxin reductase 2)
- NSD1 (nuclear receptor binding SET domain protein 1)
- ZFPM2 (zinc finger protein, FOG family member 2)
- FOXE1 (forkhead box E1)
- FGFR2 (fibroblast growth factor receptor 2)
- RABL3 (RAB, member of RAS oncogene family like 3)
- DHX37 (DEAH-box helicase 37)
- CDH1 (cadherin 1)
- MSH6 (mutS homolog 6)
- MBD4 (methyl-CpG binding domain 4, DNA glycosylase)
- GeneID:105259599
- RPS20 (ribosomal protein S20)
- MSH2 (mutS homolog 2)
- RBBP7 (RB binding protein 7, chromatin remodeling factor)
- FGFR3 (fibroblast growth factor receptor 3)
- WRN (WRN RecQ like helicase)
- TP53 (tumor protein p53)
- CDKN2A (cyclin dependent kinase inhibitor 2A)
- PMS1 (PMS1 homolog 1, mismatch repair system component)
- STAR (steroidogenic acute regulatory protein)
- KCNQ1OT1 (KCNQ1 opposite strand/antisense transcript 1)
- IGF2 (insulin like growth factor 2)
- STAG3 (STAG3 cohesin complex component)
- RAD50 (RAD50 double strand break repair protein)
- IDH2 (isocitrate dehydrogenase (NADP(+)) 2)
- PSMD12 (proteasome 26S subunit, non-ATPase 12)
- RAD51C (RAD51 paralog C)
- MNX1 (motor neuron and pancreas homeobox 1)
- WWOX (WW domain containing oxidoreductase)
- EPCAM (epithelial cell adhesion molecule)
- NR5A1 (nuclear receptor subfamily 5 group A member 1)
- SUFU (SUFU negative regulator of hedgehog signaling)
- MC2R (melanocortin 2 receptor)
- AR (androgen receptor)
- MSH3 (mutS homolog 3)
- PAX6 (paired box 6)
- PALB2 (partner and localizer of BRCA2)
- STK11 (serine/threonine kinase 11)
- BRCA2 (BRCA2 DNA repair associated)
- NNT (nicotinamide nucleotide transhydrogenase)
- IDH1 (isocitrate dehydrogenase (NADP(+)) 1)
- MRE11 (MRE11 double strand break repair nuclease)
- VHL (von Hippel-Lindau tumor suppressor)
- ZFTA (zinc finger translocation associated)
- POLE (DNA polymerase epsilon, catalytic subunit)
- FLI1 (Fli-1 proto-oncogene, ETS transcription factor)
- RNF43 (ring finger protein 43)
- ATM (ATM serine/threonine kinase)
- MRAP (melanocortin 2 receptor accessory protein)

Phenotype: Gonadal neoplasm
A tumor (abnormal growth of tissue) of a gonad.
Identifier: HP:0010785
Synonyms: Gonadal neoplasia
Parent terms: is a Genital neoplasm
Child terms with annotated genes: Testicular neoplasm (35); Epididymal neoplasm (5); Ovarian neoplasm (77); Germ cell neoplasia (47)
